NSC648766
Homo sapiens, DSigDB

Evidence: PubChem bioassay activity

Targets (3):
- GLS (glutaminase): Potency 8.9125 uM; Potency 22.3872 uM
- BLM (BLM RecQ like helicase): Potency 10.0 uM
- HTT (huntingtin): Potency 0.0025 uM
